# MP_INCREASED_MACROPHAGE_CYTOKINE_PRODUCTION

Organism: Mus musculus
Source: MSigDB 2026.2.Mm, Mammalian Phenotype Ontology

greater production of macrophage-derived cytokine(s) due to biosynthesis or secretion following a cellular stimulus, resulting in an increase in its intracellular or extracellular levels

Members (12):
Atg16l1, Cuedc2, Ddx46, Dusp11, Fos, Il17b, Il1r2, Nfil3, Nlrp1a, Rc3h2, Trim8, Yod1

Exact source: MP:0011078
